# Gpi mannosyltransferases (GPIMANT)

Organism: Drosophila melanogaster
Source: FlyBase gene groups

Members (4):
PIG-B, PIG-M, PIG-V, PIG-Z

Identifier: FBgg0001327
Parent terms: subgroup of Mannosyltransferases (MANT)
